# 'de novo' cotranslational protein folding

Organism: Pseudomonas aeruginosa PAO1
Source: Gene Ontology annotations
Aspect: biological process
Evidence codes: IBA biological aspect of ancestor

The process of assisting in the correct noncovalent assembly of the ribosome-bound nascent chains of a multidomain protein whilst other parts of the protein are still being translated.

Genes annotated directly (1):
- tig (trigger factor): involved in, IBA

Identifier: GO:0051083
Synonyms: 'de novo' co-translational protein folding; multidomain protein assembly; nascent polypeptide association
Parent terms: is a 'de novo' protein folding
